Membrane Trafficking R-HSA-199991
Homo sapiens, Enrichr library Reactome 2022

Set type: genes taking part in a curated pathway
Resource: https://reactome.org/download-data

Genes (599):
DAB2 DNASE2 CLVS1 ACTR2 AP4M1 MADD EXOC3 DENND1B VPS37D AP1M2 ARPC2 KIF3A TXNDC5 PRKAB1 KDELR1 REPS1 EPS15L1 TRAPPC3 GOSR1 LDLRAP1 PRKAG3 GJB2 RABEP1 RIN2 TMED9
F5 SEC13 CHMP2A BNIP1 CAPZB LMAN2 KIF21A GJD3 COPG2 CHMP4C VTA1 DCTN3 KIAA0319 DENND4A AKT3 ARF3 RAB3GAP1 AP2S1 SNX18 GOLGA8B COPB1 EGFR DYNC1I2 CTTN BICD1
WNT5A BET1 UBB CYTH4 COG4 TSG101 RAB18 AP1S2 SEC22C NAA38 PTGES2 KIFC2 ARFGAP3 UBAP1 MYH9 YWHAB PACSIN2 KIF2B SPTAN1 RALGAPB TFRC RAB27B ARFGAP2 ARPC4-TTLL3 DENND6A
STX16 TBC1D20 MAN1A1 SYS1 RAB38 CHMP4B GJB4 COG7 TRAPPC6A NAPG CLVS2 PACSIN3 DENND1C MIA3 VAMP7 TACR1 CYTH2 CTSC ANK2 DENND5B SEC31A RAB1B RAB6A RABGAP1 GGA2
SYT1 GABARAP YWHAG GJA5 RAB13 PPP6C NAA30 TRAPPC12 ARF5 PLIN3 SH3GL2 DYNLL1 SEC24A KLC3 KIF20B RAB31 TRAPPC5 SNX5 GALNT2 SPTA1 TRAPPC11 RHOBTB3 PIK3C2A RAB1A BIN1
ARPC3 GGA3 ALS2 YWHAE DCTN6 INS RAB33B SERPINA1 TMED7 ARRB2 VPS37C CHRM2 GAK VPS53 GJD2 VAMP8 KIF16B KIF19 RAB8B WASL RABGEF1 PRKAA2 TBC1D1 CHMP2B DCTN4
TBC1D13 PACSIN1 RAB5A DENND4B CLTC ACTR3 COPS4 STON1 RAB35 DENND6B NECAP1 RAB41 CHMP5 GABARAPL2 STX18 CD55 AGPAT3 SLC18A3 LRP2 DYNLL2 USO1 AP4E1 SPTBN1 MAN2A1 KIF25
YIPF6 EXOC1 LDLR DENND4C PIP5K1C TBC1D10C RNF103-CHMP3 AMPH HPS4 HOMER2 TRAPPC9 PICALM DVL2 KIF18A TBC1D16 CALM1 SYTL1 KIF11 TSC2 CLTCL1 AP1G2 AKR1B10 IL7R GCC1 PAFAH1B1
COPZ2 COPS7A LNPEP DYNC1H1 VAMP4 SEC22B EXOC6 TF KLC1 MAN1C1 SEC23A SBF1 BLOC1S6 REPS2 CHMP6 LMAN1L SCARB2 AP4S1 CUX1 SEC24B KIF3B EREG TRAPPC1 CAPZA1 SCOC
VAMP2 TRIP10 RHOQ TBC1D17 AKT1 RAB9A RAB39B EPGN KIF4A MAP1LC3B GRK2 YWHAH OCRL CYTH1 RACGAP1 PLA2G4A EPN1 TBC1D8B CAPZA3 TGFA RNASE1 KIF6 SPTBN2 GJD4 MVB12B
GRIA1 UBQLN1 KIF23 COPZ1 DENND2C CNIH2 SEC23IP KIF4B PPP6R3 IGF2R TBC1D14 KIF9 TBC1D4 ARCN1 VPS4B CENPE SEC24D TBC1D10B SNAP23 SBF2 USP6NL FOLR2 ITSN2 GOSR2 TJP1
ALS2CL RAB5C AVPR2 STAM2 SLC2A8 DYNC1LI1 CD3D NECAP2 ZW10 SORT1 RIC1 NAPSA BLOC1S1 GOLGB1 TRAPPC2 REXO2 AP2M1 RAB3IP TBC1D7 MAN1A2 RGPD1 EXOC2 GDI1 AGFG1 HSPA8
TMF1 GJB7 GJA1 EXOC8 SYNJ1 VPS4A CBL GJA4 COG6 FCHO1 POLGARF VPS37A PREB TSC1 CLTB PAFAH1B2 KIF27 FTH1 PLA2G6 RAB39A VPS28 AREG GRK3 AP2A2 PRKAB2
SEC24C KDELR2 NAA35 DNM2 STX10 SH3KBP1 DCTN1 DENND2D DENND2A AP1S1 EXOC5 SCFD1 VPS37B RIN3 DNM1 BLOC1S4 GJB5 RINL SNX9 RAB11A CLINT1 COPS5 DYNC1LI2 SURF4 RAB3A
GCC2 COG5 DENND3 BLOC1S3 VPS54 MPZ FNBP1L ACTR1A KIF5B AP3S1 DCTN2 TBC1D15 SPTB CFTR UBE2Z CHML SYT12 MON1B RAB32 MVB12A FCHO2 MCFD2 GOLGA2 ARPC1A RAB3IL1
PRKAG2 KIF2C NSF RINT1 KIF1A ARFIP2 RAB33A KIF21B STX17 ASPSCR1 TBC1D10A TMED3 EPN2 RAB6B KIF15 RAB14 AP1S3 UBC TOR1B SAR1B TRAPPC8 DNAJC6 MYO5A ADRB2 RAB4A
SYT8 VPS51 AP3B1 RPS27A APOB SYNJ2 KIF26A VAMP3 TRAPPC13 RAB43 TPD52L1 GGA1 TBC1D3I SRC KIF12 GJA3 KLC4 RAB5B PUM1 GOLIM4 GJB3 KIF5C GJC2 TGOLN2 ARFGAP1
DENND5A TRIP11 TMEM115 COG1 CHMP7 RAB12 BTC YKT6 HIP1R NLRP3 M6PR C2CD5 COG2 KIF18B COPE TPD52 TBC1D25 NEDD8 RAB27A GOLGA1 AP1M1 SGIP1 GOLGA4 ARRB1 CCZ1B
SH3GL3 GJA8 ITSN1 TBC1D24 AGTR1 COPS3 TRAPPC6B VPS36 COPA APP ACTR10 RAB36 GRB2 SEC16B SEC22A SYT2 VTI1A SYT9 ARFRP1 COG8 STON2 STX5 EGF MYO6 MYO1E
SPTBN5 ANKRD28 SNF8 SPTBN4 MAN2A2 DENND1A SNX2 HBEGF TARP KIF26B SNAP91 GORASP1 RAB21 TRAPPC2L SEC16A GALNT1 VPS52 COPS6 FZD4 ARF6 COL7A1 TBC1D2 GDI2 AP2B1 RAB9B
CTSZ KIF1B KIF20A RALGAPA2 STX6 TOR1A SNAPIN RABEPK CAPZA2 CYTH3 LOC112268437 ULK1 GPS1 ANKRD27 PPP6R1 GJB6 AP1B1 PAFAH1B3 LMAN1 UBA52 EXOC4 SNAP29 KIF1C VPS25 EPS15
BET1L UBQLN2 KIF2A NBAS TRAPPC4 DCTN5 MON1A TRAPPC10 F8 DTNBP1 RAB3GAP2 COPB2 KIF3C CLTA DENND2B HGS COPG1 STAM CNIH1 CSNK1D COG3 STXBP3 GJB1 CNIH3 BICD2
AP1G1 KIF5A ALPP ANK1 ANK3 AP2A1 SLC2A4 KIFAP3 ACBD3 FNBP1 GNS RAB7A DNM3 CD4 GAPVD1 SH3GL1 CD59 SH3D19 COPS8 KIF13B FTL STX4 RALA PRKAG1 RAB8A
ARPC5 DYNC1I1 CFAP73 KIFC1 VPS45 TFG HIP1 RIN1 YWHAZ OPTN LMAN2L RAB10 ARF4 RAB7B RAB30 COPS2 AKT2 HPS1 KIF22 YWHAQ KDELR3 TMED2 EXOC7 AP4B1
